# regulation of epithelial cell differentiation

Organism: Sus scrofa
Source: Gene Ontology annotations
Aspect: biological process
Evidence codes: IBA biological aspect of ancestor; ISS sequence or structural similarity

Any process that modulates the frequency, rate or extent of epithelial cell differentiation.

Genes annotated directly (3):
- GATA3 (GATA binding protein 3): involved in, IBA
- STAT5A (signal transducer and activator of transcription 5A): involved in, ISS
- STAT5B (signal transducer and activator of transcription 5B): involved in, ISS

Further genes annotated to more specific terms (79):
F11R, BMP4, LOC106504268, FOXJ2, OSR1, GDNF, PRKCH, FOXE3, EXTL3, DSG1, KRT15, TNFRSF1A, PKP1, SPRY1, METTL1, PROC, ZDHHC18, ERRFI1, FOXJ1, KDF1, ADD1, S1PR3, DSP, ABCA12, STAT1,
S1PR2, KRT84, WFDC2, NCOA3, TLR9, TP73, VEGFA, GDF2, SOX9, OVOL2, OVOL3, SPRY2, SERPINE1, SHOC2, ZNF800, SPRED2, ZBED2, MAFF, MACROH2A2, BMP2, CTNNB1, LIF, TRIM16, RFX3, JAG1,
ZEB1, ZDHHC21, ALOX15B, SGPP1, LHX1, GDF3, TMEM100, VDR, MAFG, APOLD1, VCL, TNF, ETV4, MED1, MMP9, NUMA1, SFRP4, PROM1, SULT2B1, BMP6, IL4, ATOH8, SPRED1, CD24, DLL1,
FOXC1, MSX1, MESP1, FOXN1

Identifier: GO:0030856
Parent terms: is a regulation of cell differentiation; is a regulation of multicellular organismal development
Regulates: regulates epithelial cell differentiation
Child terms with annotated genes: negative regulation of epithelial cell differentiation (20); positive regulation of epithelial cell differentiation (39); regulation of endothelial cell differentiation (19); regulation of epidermal cell differentiation (31); regulation of hepatocyte differentiation (1); regulation of lung ciliated cell differentiation (3); regulation of odontoblast differentiation (4); regulation of lens fiber cell differentiation (5); regulation of intestinal epithelial cell development (1); regulation of epithelial cell differentiation involved in kidney development (11)
